# Sensory Perception

Organism: Rattus norvegicus
Source: Reactome, Enrichment Map gene sets
Note: members projected from human orthologs

Genes (104):
- Agrn (agrin)
- Guca1a (guanylate cyclase activator 1A)
- Sdc2 (syndecan 2)
- Tas2r106 (taste receptor, type 2, member 106)
- Akr1b10 (aldo-keto reductase family 1 member B10)
- Pde6a (phosphodiesterase 6A)
- Sdc1 (syndecan 1)
- Nmt1 (N-myristoyltransferase 1)
- Camkmt (calmodulin-lysine N-methyltransferase)
- Guca1b (guanylate cyclase activator 1B)
- Rcvrn (recoverin)
- Apoa1 (apolipoprotein A1)
- Tas1r1 (taste 1 receptor member 1)
- Lrp12 (LDL receptor related protein 12)
- Rgs9bp (regulator of G protein signaling 9 binding protein)
- Stra6 (signaling receptor and transporter of retinol STRA6)
- Pnlip (pancreatic lipase)
- Opn1mw (opsin 1, medium wave sensitive)
- Gpc4 (glypican 4)
- Gucy2f (guanylate cyclase 2F)
- Rgs9 (regulator of G-protein signaling 9)
- Lrp1 (LDL receptor related protein 1)
- Rbp2 (retinol binding protein 2)
- Metap1 (methionyl aminopeptidase 1)
- Tas1r2 (taste 1 receptor member 2)
- Tas2r138 (taste receptor, type 2, member 138)
- Gngt1 (G protein subunit gamma transducin 1)
- Nmt2 (N-myristoyltransferase 2)
- Gpc1 (glypican 1)
- Tas2r108 (taste receptor, type 2, member 108)
- Gucy2e (guanylate cyclase 2E)
- Calm3 (calmodulin 3)
- Tas1r3 (taste 1 receptor member 3)
- Gpc3 (glypican 3)
- Rbp3 (retinol binding protein 3)
- Apoa2 (apolipoprotein A2)
- Tas2r119 (taste receptor, type 2, member 119)
- Fntb (farnesyltransferase, CAAX box, subunit beta)
- Rdh10 (retinol dehydrogenase 10)
- Scnn1b (sodium channel epithelial 1 subunit beta)
- Pde6b (phosphodiesterase 6B)
- Plb1 (phospholipase B1)
- Tas2r144 (taste receptor, type 2, member 144)
- Dhrs3 (dehydrogenase/reductase 3)
- Tas2r118 (taste receptor, type 2, member 118)
- Rlbp1 (retinaldehyde binding protein 1)
- Grk1 (G protein-coupled receptor kinase 1)
- Gpc5 (glypican 5)
- Bco2 (beta-carotene oxygenase 2)
- Ttr (transthyretin)
- Apoc2 (apolipoprotein C2)
- Lrp2 (LDL receptor related protein 2)
- Lpl (lipoprotein lipase)
- Cyp4v3 (cytochrome P450, family 4, subfamily v, polypeptide 3)
- Bco1 (beta-carotene oxygenase 1)
- Gnb5 (G protein subunit beta 5)
- Clps (colipase)
- Scnn1a (sodium channel epithelial 1 subunit alpha)
- Akr1c1 (aldo-keto reductase family 1, member C1)
- Awat2 (acyl-CoA wax alcohol acyltransferase 2)
- Tas2r13 (taste receptor, type 2, member 13)
- Tas2r7
- Apoa4 (apolipoprotein A4)
- Tas2r126 (taste receptor, type 2, member 126)
- Gpihbp1 (glycosylphosphatidylinositol anchored high density lipoprotein binding protein 1)
- Sdc3 (syndecan 3)
- Lrp8 (LDL receptor related protein 8)
- Grk4 (G protein-coupled receptor kinase 4)
- Rdh12 (retinol dehydrogenase 12)
- Ppef1 (protein phosphatase with EF-hand domain 1)
- Sag (S-antigen visual arrestin)
- Fnta (farnesyltransferase, CAAX box, subunit alpha)
- Rbp1 (retinol binding protein 1)
- Tas2r136 (taste receptor, type 2, member 136)
- Cngb1 (cyclic nucleotide gated channel subunit beta 1)
- Tas2r139 (taste receptor, type 2, member 139)
- Rpe65 (retinoid isomerohydrolase RPE65)
- Gpc6 (glypican 6)
- Tas2r120 (taste receptor, type 2, member 120)
- Sdc4 (syndecan 4)
- Lrp10 (LDL receptor related protein 10)
- Akr1c2 (aldo-keto reductase family 1, member C2)
- Gnb1 (G protein subunit beta 1)
- Gnb3 (G protein subunit beta 3)
- Tas2r137 (taste receptor, type 2, member 137)
- Lrat (lecithin retinol acyltransferase)
- Myo7a (myosin VIIA)
- Rho (rhodopsin)
- Metap2 (methionyl aminopeptidase 2)
- Apom (apolipoprotein M)
- Itpr3 (inositol 1,4,5-trisphosphate receptor, type 3)
- Gnat3 (G protein subunit alpha transducin 3)
- Rdh11 (retinol dehydrogenase 11)
- Tas2r140 (taste receptor, type 2, member 140)
- Apoe (apolipoprotein E)
- Pde6g (phosphodiesterase 6G)
- Gnat1 (G protein subunit alpha transducin 1)
- Apoc3 (apolipoprotein C3)
- Cnga1 (cyclic nucleotide gated channel subunit alpha 1)
- Scnn1g (sodium channel epithelial 1 subunit gamma)
- Apob (apolipoprotein B)
- Rbp4 (retinol binding protein 4)
- Gpc2 (glypican 2)
- Opn1sw (opsin 1, short wave sensitive)

Identifier: R-RNO-9709957.1
